# gabapentin

Organism: Homo sapiens
Source: DrugCentral

Targets (10):
- ADORA1 (adenosine A1 receptor): gpcr
- ADRA2A (adrenoceptor alpha 2A): gpcr
- CACNA2D1 (calcium voltage-gated channel auxiliary subunit alpha2delta 1): modulator; mechanism of action; pIC50 7.26; ion channel
- CACNA2D2 (calcium voltage-gated channel auxiliary subunit alpha2delta 2): modulator; mechanism of action; pIC50 6.928; ion channel
- GABBR2 (gamma-aminobutyric acid type B receptor subunit 2): gpcr
- GRIN3A (glutamate ionotropic receptor NMDA type subunit 3A): ion channel
- KCNQ3 (potassium voltage-gated channel subfamily Q member 3): activator; pEC50 8.28; ion channel
- KCNQ5 (potassium voltage-gated channel subfamily Q member 5): activator; pEC50 8.72; ion channel
- SCN5A (sodium voltage-gated channel alpha subunit 5): ion channel
- SLC7A5 (solute carrier family 7 member 5): pIC50 4.523; transporter
